# Anemia sickle cell

Organism: Homo sapiens
Source: miEAA, MNDR precursor

microRNAs (268):
hsa-let-7c, hsa-mir-1179, hsa-mir-1180, hsa-mir-1181, hsa-mir-1183, hsa-mir-1202, hsa-mir-1207, hsa-mir-1224, hsa-mir-1227, hsa-mir-1228, hsa-mir-1229, hsa-mir-1231, hsa-mir-1234, hsa-mir-1236, hsa-mir-1245a, hsa-mir-1245b, hsa-mir-1246, hsa-mir-1247, hsa-mir-1249, hsa-mir-1256, hsa-mir-1258, hsa-mir-1260a, hsa-mir-1266, hsa-mir-1271, hsa-mir-1273c,
hsa-mir-1275, hsa-mir-1286, hsa-mir-1287, hsa-mir-1290, hsa-mir-1293, hsa-mir-1296, hsa-mir-1297, hsa-mir-1299, hsa-mir-1301, hsa-mir-1303, hsa-mir-1305, hsa-mir-1322, hsa-mir-1323, hsa-mir-1469, hsa-mir-146b, hsa-mir-1471, hsa-mir-147b, hsa-mir-151b, hsa-mir-181d, hsa-mir-1827, hsa-mir-18b, hsa-mir-1909, hsa-mir-190b, hsa-mir-1915, hsa-mir-193b,
hsa-mir-202, hsa-mir-208b, hsa-mir-20b, hsa-mir-2110, hsa-mir-216b, hsa-mir-2355, hsa-mir-2861, hsa-mir-297, hsa-mir-298, hsa-mir-300, hsa-mir-301b, hsa-mir-302e, hsa-mir-302f, hsa-mir-3148, hsa-mir-3151, hsa-mir-3163, hsa-mir-3186, hsa-mir-3196, hsa-mir-320e, hsa-mir-323b, hsa-mir-33b, hsa-mir-34c, hsa-mir-362, hsa-mir-363, hsa-mir-365a,
hsa-mir-365b, hsa-mir-369, hsa-mir-374b, hsa-mir-375, hsa-mir-376b, hsa-mir-378a, hsa-mir-378b, hsa-mir-378c, hsa-mir-378e, hsa-mir-378f, hsa-mir-378g, hsa-mir-378h, hsa-mir-378i, hsa-mir-384, hsa-mir-3940, hsa-mir-409, hsa-mir-410, hsa-mir-411, hsa-mir-421, hsa-mir-4257, hsa-mir-429, hsa-mir-4306, hsa-mir-431, hsa-mir-432, hsa-mir-433,
hsa-mir-448, hsa-mir-449a, hsa-mir-449b, hsa-mir-449c, hsa-mir-450b, hsa-mir-451a, hsa-mir-451b, hsa-mir-452, hsa-mir-454, hsa-mir-455, hsa-mir-483, hsa-mir-484, hsa-mir-485, hsa-mir-487a, hsa-mir-487b, hsa-mir-488, hsa-mir-489, hsa-mir-490, hsa-mir-491, hsa-mir-492, hsa-mir-493, hsa-mir-494, hsa-mir-495, hsa-mir-497, hsa-mir-498,
hsa-mir-499a, hsa-mir-499b, hsa-mir-500a, hsa-mir-500b, hsa-mir-501, hsa-mir-502, hsa-mir-503, hsa-mir-504, hsa-mir-505, hsa-mir-506, hsa-mir-507, hsa-mir-508, hsa-mir-510, hsa-mir-511, hsa-mir-513b, hsa-mir-513c, hsa-mir-517a, hsa-mir-517c, hsa-mir-518b, hsa-mir-518c, hsa-mir-518e, hsa-mir-518f, hsa-mir-519b, hsa-mir-519c, hsa-mir-519d,
hsa-mir-519e, hsa-mir-520a, hsa-mir-520b, hsa-mir-520c, hsa-mir-520d, hsa-mir-520e, hsa-mir-520f, hsa-mir-520g, hsa-mir-520h, hsa-mir-522, hsa-mir-523, hsa-mir-524, hsa-mir-525, hsa-mir-526b, hsa-mir-527, hsa-mir-532, hsa-mir-539, hsa-mir-542, hsa-mir-544a, hsa-mir-544b, hsa-mir-545, hsa-mir-548b, hsa-mir-548c, hsa-mir-551a, hsa-mir-552,
hsa-mir-557, hsa-mir-561, hsa-mir-564, hsa-mir-567, hsa-mir-569, hsa-mir-570, hsa-mir-571, hsa-mir-572, hsa-mir-574, hsa-mir-575, hsa-mir-577, hsa-mir-582, hsa-mir-583, hsa-mir-584, hsa-mir-589, hsa-mir-590, hsa-mir-591, hsa-mir-592, hsa-mir-593, hsa-mir-595, hsa-mir-596, hsa-mir-598, hsa-mir-599, hsa-mir-600, hsa-mir-601,
hsa-mir-602, hsa-mir-603, hsa-mir-605, hsa-mir-608, hsa-mir-610, hsa-mir-611, hsa-mir-612, hsa-mir-614, hsa-mir-615, hsa-mir-616, hsa-mir-617, hsa-mir-619, hsa-mir-621, hsa-mir-622, hsa-mir-624, hsa-mir-625, hsa-mir-627, hsa-mir-628, hsa-mir-629, hsa-mir-630, hsa-mir-632, hsa-mir-633, hsa-mir-635, hsa-mir-636, hsa-mir-637,
hsa-mir-638, hsa-mir-640, hsa-mir-641, hsa-mir-642a, hsa-mir-642b, hsa-mir-646, hsa-mir-647, hsa-mir-648, hsa-mir-650, hsa-mir-652, hsa-mir-654, hsa-mir-655, hsa-mir-657, hsa-mir-658, hsa-mir-659, hsa-mir-660, hsa-mir-661, hsa-mir-662, hsa-mir-663a, hsa-mir-663b, hsa-mir-668, hsa-mir-671, hsa-mir-675, hsa-mir-708, hsa-mir-711,
hsa-mir-718, hsa-mir-744, hsa-mir-758, hsa-mir-760, hsa-mir-765, hsa-mir-766, hsa-mir-767, hsa-mir-769, hsa-mir-873, hsa-mir-874, hsa-mir-885, hsa-mir-922, hsa-mir-92b, hsa-mir-933, hsa-mir-935, hsa-mir-938, hsa-mir-942, hsa-mir-944
